Organism: Homo sapiens
Source: ChEA3 tissue library, skin
Content: genes co-expressed with the factor in samples of this tissue

Co-expressed genes (300):
CEACAM8, CFAP107, NLRP11, PIP5K1B, ANKS3, GSX1, LY6H, KCP, ADGRF5P2, GRM7, RP11-382D8.5, CHAF1B, PAX7, AC243790.1, MAS1, ZNF157, RPH3A, TUBA5P, NDUFA3P3, GDPD1, RP11-552J9.13, TEX14BP, RP11-441G8.1, CD33, ABHD17AP7,
KCNK10, RP11-12A20.7, DNAH10OS, RP1-300I2.3, DUX4L45, RP11-288G3.4, RP11-432M8.4, RP1-298M8.1, PRAMEF35P, IFNWP9, AC006335.6, RP11-432M8.21, RP11-73B2.3, DUX4L52, AC008746.9, RP11-812E19.12, TRPT1, MRPS31P1, ABHD17AP8, IGKV2D-14, LL22NC03-23C6.15, OR3B1P, RP11-3K16.1, OR7E93P, USP17L10,
GRIN2B, RP11-192B18.1, CTB-60E11.11, RNASEH1P1, SPANXN1, RP11-97I14.1, RP11-960H2.1, NBEAP1, RP11-432M8.3, RP11-1315F8.2, AC018865.5, ITIH1, RP11-92C4.4, CDY2B, RP11-499P1.1, NPAP1P7, RP11-146P2.1, LAT2, RP1-202I21.3, SIGLEC28P, RP11-321E2.6, RP11-368M16.6, RPS29P26, PTBP1P, RP11-429O2.1,
VN1R32P, OR5T2, LL22NC03-84E4.13, ST8SIA2, RP11-504E21.1, OR10G6, LLNLR-304A6.2, IGHV3-76, OR5AN2P, PRORY, HNRNPA1P9, CTD-2267D19.7, MESP1, SLC29A4P2, CDY7P, CH17-118O6.4, RP11-632K21.6, NDUFA3P6, HNRNPA3P5, TSPY11P, RP11-419N10.5, KRT18P17, MTCO2P32, CLUHP5, CKS1BP5,
RP11-8L8.1, RP11-393N21.1, OR4A13P, CACNG3, CICP24, MRPS16P2, OR5G1P, RP11-775E10.1, BECN1P2, KRT125P, CACNG8, FKBP4P8, MTCO1P52, RP11-747H12.1, OR2T7, OR10D5P, RP5-1025A1.2, RP11-399L7.3, SBK3, OR2M5, ARAFP1, AF146191.8, SLC25A20P1, RP11-598O8.1, MEP1AP4,
ANKLE1, MTND4P2, RP11-627K11.5, OR5J1P, CICP17, IGKV2-23, CH507-254M2.6, ARF1P1, RP11-14I2.2, MARK2P14, RBMY2XP, MMP26, HBBP1, RP11-294C11.7, RP11-688D15.2, CICP8, RP5-1014O16.1, RP5-1014O16.9, CDK2AP2P2, CLUHP1, OR8I1P, RP11-597A11.3, AC117947.1, FAM27E4, CTC-369M3.1,
IGHVIV-44-1, ADGRA1, CA5AP1, PHB1P20, RPL6P5, AC016696.1, ATP5F1AP4, TRPC6P1, RP11-131M6.3, VENTXP7, RP11-88L20.1, FEM1AP4, OR6Y1, TSPY1, RPS12P10, OR8K2P, RP11-81A1.8, ENPP7P9, KLF2P3, WFDC9, RP11-232A1.2, RP4-630C24.1, CTA-369K23.1, COX6B1P2, UBQLN1P1,
TSPY13P, OR1P1, CTD-2358C21.2, IGHD3-16, AC005626.3, GRPEL2P3, KRT18P16, RP1-13D10.2, TNP2, RTP1, RP11-529A4.12, GP9, SAGE4P, PROP1, REG3A, RP11-1379J22.7, PGBD4P1, IRF5P1, RP11-438O11.1, OR13Z1P, SPAG11A, IGHV1OR16-1, RP11-548K12.5, NANOS2, RP11-670N15.2,
C7orf33, OR52Y1P, ASB10, ZNF847P, CELA1, FGF21, OPN1LW, OR8D4, RP11-386M24.5, OR5B2, MTCO1P30, CD177P1, REG1A, AP005242.1, HNRNPDP2, IL31, RP1-253B10.2, GPR139, RP11-147B8.4, CACNG2, CH507-9B2.2, AC017028.1, FOXI2, RP11-567B20.2, PPP1R10P1,
IMMP1LP3, AC079325.6, SIGLECL1, CAPNS1P1, OR2A12, TRPC7, WASF1P1, CTC-422A18.1, GLDCP1, PABPC1P8, MOXD2P, AC026369.1, AP000889.1, SALL1P1, RP11-432M8.5, DUX4L16, CEACAM20, LL22NC03-30E12.11, FAM90A10, YBX1P5, RP11-203M5.6, AC136616.3, OPALIN, OR5AP2, ASCL1,
RP11-665E10.1, IGHVII-60-1, RASL10A, PRSS3P3, TTTY25P, RP3-406A7.1, SRMP1, USP17L11, Z95704.3, NBPF21P, RP4-803A2.2, TTYH1, ZSWIM5P2, OR10C1, MINDY4, IGHVIII-38-1, ATP6V1G1P2, OR13A1, RP11-472G23.3, CTC-260E6.7, OR2L9P, TBATA, TSPY8, RP11-361M10.3, USP9YP19,
NXPE2P1, CRIPTOP5, RP11-310K10.1, CFTRP2, PRR23D2, ATG3P1, ISM2, CTD-2057J6.1, CDC14C, EFCC1, NXPH3, RP3-369A17.2, RP11-293F5.8, RP11-452D2.2, RP11-12A20.8, HNRNPA3P9, SIX6, RP11-361A23.1, PRR23D1, OR4K7P, CTRB1, RP11-986E7.2, ANKRD60, RP11-40B20.1, NOL8P1

Transcription factor: DPF1 (double PHD fingers 1)
